Organism: Rattus norvegicus
Source: Gene Ontology annotations
Aspect: biological process
Evidence codes: IEA electronic annotation; ISO sequence orthology

Genes annotated directly (5):
- Smc4 (structural maintenance of chromosomes 4): involved in, IEA; ISO
- Ncaph (non-SMC condensin I complex, subunit H): involved in, IEA; ISO
- Smc2 (structural maintenance of chromosomes 2): involved in, IEA; ISO
- Polb (DNA polymerase beta): acts upstream of or within, ISO
- Yy1 (YY1 transcription factor): involved in, ISO

GO term: immunoglobulin heavy chain V-D-J recombination
The process in which immunoglobulin heavy chain V, D, and J gene segments are recombined within a single locus utilizing the conserved heptamer and nonomer recombination signal sequences (RSS).
Identifier: GO:0071707
Synonyms: immunoglobulin V-D-J joining
Parent terms: is a immunoglobulin V(D)J recombination
